GO term: spindle pole body localization
Species: Schizosaccharomyces pombe
Database: Gene Ontology annotations
Description: Any process in which a spindle pole body is transported to, or maintained in, a specific location. A spindle pole body is a type of microtubule organizing center found in fungal cells.
Identifier: GO:0070631
Synonyms: spindle pole body localisation
Parent terms: is a cellular localization; is a microtubule organizing center localization
Child terms with annotated genes: mitotic spindle pole body localization (6)
Aspect: biological process
Evidence codes: IBA biological aspect of ancestor

Genes annotated directly (1):
- cut11 (spindle pole body docking protein Cut11): involved in, IBA

Further genes annotated to more specific terms (5):
- brr6 (nuclear envelope protein Brr6/Brl1)
- cut12 (protein Cut12)
- kms2 (protein Kms2)
- tts1 (tetra-spanning protein 1)
- sad1 (protein Sad1)
